# protein-containing complex organization

Organism: Saccharomyces cerevisiae S288C
Source: Gene Ontology annotations
Aspect: biological process
Further genes annotated only to more specific terms: 681
Evidence codes: IMP mutant phenotype

Any process in which macromolecules aggregate, disaggregate, or are modified, resulting in the formation, disassembly, or alteration of a protein complex.

Genes annotated directly (1):
- MIC27 (Mic27p): involved in, IMP (has input MIC10) PMID:26968360

Identifier: GO:0043933
Synonyms: protein complex subunit organisation; protein complex subunit organization
Parent terms: is a cellular component organization
Child terms with annotated genes: nuclear pore organization (21); protein-containing complex disassembly (88); protein-containing complex remodeling (11); protein-containing complex assembly (584); protein-DNA complex organization (153); protein-lipid complex organization (3); protein-RNA complex organization (205)
